Organism: Aspergillus nidulans FGSC A4
Source: Gene Ontology annotations
Aspect: molecular function
Evidence codes: IBA biological aspect of ancestor; IEA electronic annotation

Genes annotated directly (1):
- ANIA_07502: enables, IBA; IEA

GO term: uridine kinase activity
Catalysis of the reaction: ATP + uridine = ADP + UMP.
Identifier: GO:0004849
Synonyms: uridine phosphokinase activity
Parent terms: is a nucleoside kinase activity
